Set: embryonic lethal WBPhenotype:0000050 (part 1 of 2)
Species: Caenorhabditis elegans
Database: WormEnrichr library RNAi Phenotypes WormBase 2018
Set type: genes associated with a phenotype

Genes (3014):
M04B2.4, puf-3, dhcr-7, hal-3, K07F5.14, csn-5, arx-4, pbs-1, dyrb-1, C33D9.13, R13A5.7, R186.3, vps-35, tag-342, ckr-1, hpo-18, pat-9, cyp-13A8, snu-23, acr-23, Y47G6A.31, srlf-3, C49C3.7, col-154, cdc-14,
pfd-1, ints-2, mog-2, C34C12.8, C27D9.1, dnj-18, Y71G12B.5, T05B11.7, rsp-2, unc-97, VB0393L.2, hach-1, C23H3.5, gei-17, nbs-1, C50F2.2, dhs-3, lit-1, sdhb-1, ZK899.2, mrps-18.C, egl-18, rpb-6, nlp-39, spe-15,
xpo-1, srd-42, Y82E9BR.3, C14B9.10, rfc-1, cct-2, pgl-3, apc-17, mbk-1, sars-2, pfk-1.1, T27A8.3, F17H10.1, daf-41, F58A4.6, mdf-1, pch-2, eef-1G, sam-4, his-65, clpp-1, Y48A6C.6, F56F11.4, par-5, abcf-1,
pafo-1, mom-2, clpf-1, ruvb-1, klp-3, btb-13, F54D5.9, pold-1, lelo-3, plp-1, abi-1, memb-1, lin-56, ccdc-55, C25E10.16, fib-1, iff-2, nos-1, aagr-3, C16C8.20, nol-58, knl-1, duox-2, ints-4, let-765,
pola-1, scc-2, wdr-62, tba-1, ing-3, ndua-8, rps-27A, mrpl-34, rsr-1, C13F10.7, frg-1, ima-3, ndub-5, prx-10, F48E8.2, nasp-2, sucg-1, din-1, hmg-1.2, ccch-2, ddx-27, let-70, dnc-5, cyc-2.1, asb-2,
snt-2, mrpl-11, C02F5.12, skp-1, cchl-1, prp-31, wts-1, atz-1, nstp-10, obr-2, nuo-6, rpl-23A.2, dnc-1, Y106G6H.6, rhr-1, sem-5, clec-171, his-17, nduf-2.2, adsl-1, mdt-8, rpl-18A, enee-1, vep-2, dnc-2,
F53B6.5, pmt-1, ncr-1, gldi-6, ZC204.6, nol-10, F09C6.10, cab-1, cyc-1, tba-4, R11D1.13, gbf-1, npp-12, cpg-2, melo-2, his-29, cdc-26, his-66, flr-1, rrsr-1, smr-1, csn-6, C25A11.10, npp-4, pfd-6,
mig-38, srh-131, sdhd-1, T14B4.3, sdz-38, btb-20, Y45F10D.7, ric-3, snr-2, K02F6.7, F29B9.11, pbs-5, cyk-4, cec-8, oig-3, wdr-20, cpsf-3, Y27F2A.11, scrt-1, cgh-1, nuo-3, F59B1.6, rps-23, dpm-1, rpl-31,
spot-1, exos-9, sur-2, ceh-16, npp-7, arp-6, bcs-1, F33D4.6, tsg-101, Y39B6A.3, F11G11.13, swsn-2.2, trcs-2, glr-6, K07G6.1, zwl-1, ddx-15, smo-1, F22D6.8, rig-1, par-3, nos-2, rpsa-1, ndub-2, qua-1,
vps-26, fars-1, F10C1.8, chaf-2, gip-2, F59E12.17, ndg-4, kin-20, skr-10, cpn-3, C16C10.1, act-5, F16B4.5, idhg-1, ccf-1, asg-2, pbs-6, F01G4.4, rac-2, mys-1, R10H10.4, lab-1, top-1, ctps-1, ifa-3,
nhr-8, mrps-11, prp-9, cki-2, lfi-1, pgs-1, cct-3, ifg-1, gtf-2E1, rga-2, ada-2, dab-1, sex-1, ndua-2, Y71G12B.10, gsto-1, ddx-10, sqv-7, aco-2, let-363, nhr-80, mgl-2, him-17, eif-6, cpl-1,
chl-1, dars-1, arl-5, F52C6.2, pqn-51, cel-1, dap-3, klp-7, F14B8.4, Y57A10A.4, gap-3, mrpl-19, vps-24, mrps-15, mut-7, gly-5, htz-1, kars-1, mec-7, sart-3, dcap-1, rskn-2, npp-3, R09F10.8, T06E4.5,
rps-19, F21H12.2, gcy-33, cyn-15, emb-1, F30A10.13, fbxb-41, nhr-91, pbs-3, sdz-7, dpy-26, hrpu-2, F25E2.2, ani-2, pat-4, gpr-158, fdps-1, sdz-28, ser-3, ncs-6, H11E01.3, his-19, ztf-11, chaf-1, ddx-46,
vgln-1, patr-1, eff-1, F31F4.1, B0025.5, T10G3.1, mtk-1, unc-22, kin-4, slc-17.2, tre-1, vps-11, gcy-12, rpt-3, sec-16A.1, vtip-1, ciao-1, pgm-2, rpac-40, pas-3, fzy-1, ceh-27, idpp-1, pgp-9, F53C3.7,
gnrr-2, praf-3, crn-4, K09F6.15, R12E2.11, ddo-2, denn-4, C28H8.2, pap-1, Y47D3A.20, szy-5, lars-2, xrn-2, mrpl-22, dld-1, chch-3, taf-10, fbxb-119, cpt-2, C32F10.8, sec-61.A, C29F9.12, F30A10.2, gfat-1, C54E4.4,
ogdh-1, F40G12.10, arrd-16, srxa-10, abtm-1, rnr-1, tol-1, pqn-80, C06E7.4, K07H8.2, lido-9, ZK1098.9, mcm-3, cnx-1, R186.8, C03B8.2, mdt-9, rpt-4, rps-14, rbr-2, W05F2.6, his-21, dyn-1, F45E12.5, rpa-2,
msp-50, bli-4, eif-3.G, chs-2, hmg-4, T14B4.1, tads-1, ntl-9, tba-2, memi-3, F25H2.12, cal-2, srh-215, tbcd-1, cec-3, zhp-4, cln-3.2, spcs-2, col-48, nars-1, meg-4, cht-1, sup-26, osm-8, gfi-2,
inx-8, mrpl-17, M106.8, mrpl-20, phf-5, unc-61, gei-13, R04F11.5, btbd-10, cyk-1, trhr-1, act-4, Y62F5A.12, cec-5, cytb-5.1, gasr-8, lpd-6, Y65B4A.4, clh-2, hinf-1, T19H12.2, gpr-2, eel-1, nhr-247, npp-6,
cdk-7, rpl-7A, tbc-1, rpoa-2, imp-2, emb-30, isy-1, gld-4, bli-3, htp-3, ztf-18, gld-1, sao-1, C50B8.4, plst-1, pgm-1, ztf-29, hlh-27, T24C4.5, ctf-4, psf-3, hmp-1, swsn-6, his-15, sec-31,
melo-3, F52D2.12, pdhb-1, trap-1, gpd-3, F21H12.3, tac-1, F53C3.11, car-1, C29E4.12, lon-2, nkb-1, F01F1.11, mnp-1, gldi-4, pigu-1, grh-1, T28B8.4, ttc-4, sgt-1, unc-78, smgl-1, mrps-21, ZC196.8, mrps-27,
C35D10.1, rpb-11, lpd-5, C39B5.2, K04C2.8, cdk-11.2, acdh-12, mdt-22, rpl-37A, Y49F6B.2, cdk-1, hlh-25, ptr-25, rml-1, scp-1, fat-2, ceh-40, drp-1, egl-30, C55B7.3, rps-15A, Y113G7C.1, C16A3.2, syp-1, ndub-11,
cogc-2, gcy-37, Y95B8A.4, dmsr-3, pdha-1, E02H1.1, F54B3.1, cul-2, arf-1, scc-3, F26G5.1, arx-6, pdi-2, ZC434.4, rps-17, enri-2, apg-1, rgs-9, sdz-24, his-35, marc-2, Y54E10BL.1, rnt-1, K05C4.4, agef-1,
let-413, dnj-17, wapl-1, col-155, par-6, nhr-2, mrpl-10, let-99, unc-37, rba-1, phg-1, alg-2, ssb-1, Y65B4A.8, mtr-4, C33D9.6, D1054.3, nemp-1, dna-2, lin-15B, kxd-1, hsp-1, peb-1, cdl-1, eat-2,
mdt-15, F45F2.10, casy-1, gpx-1, cyn-13, perm-3, cra-1, rpl-26, Y82E9BR.10, hlh-1, twk-31, gspd-1, nhr-86, pgm-3, Y51F10.4, gex-2, F10E7.2, swsn-3, zipt-2.4, rpl-7, ulp-1, stau-1, Y95D11A.1, lin-54, rps-25,
acs-3, mab-9, rol-3, Y47G6A.14, eif-2Bgamma, mrps-2, eef-1A.2, nuo-5, vpr-1, F31E3.12, lgg-1, R144.3, F37B12.3, him-1, lmn-1, lec-9, eme-1, cct-7, smu-2, ints-11, glc-2, psf-2, cogc-3, str-81, F59C6.12,
rpb-3, cogc-1, C56A3.8, ant-1.3, R119.3, obr-1, eif-3.E, dpy-28, timm-17B.1, F31C3.6, unc-85, riok-2, cdk-2, C25D7.16, epc-1, sco-1, ssl-1, mau-2, rpb-8, gna-2, qars-1, tufm-1, trcs-1, cpr-9, arx-2,
dnj-10, lsm-5, F54E12.2, htp-2, nsph-3.1, cmd-1, zyg-12, nmy-2, ife-4, elc-1, hlh-2, mrpl-51, T23B12.6, hda-1, sec-24.2, C50F4.12, rpb-7, his-44, K04C2.2, C37C3.2, imb-2, ucr-2.3, mrpl-49, Y17G7B.18, eif-3.H,
csc-1, his-40, lin-37, klp-12, his-13, oxa-1, rnp-5, taf-1, chc-1, R12C12.7, C47E8.4, Y75B8A.33, let-526, eif-3.F, rnf-145, ccdc-12, aph-2, ubc-18, hpo-29, unc-112, F41E6.12, sde-2, mrps-33, nas-9, aps-2,
eea-1, exo-3, Y54E10BR.2, C15F1.8, cfim-1, ccd-5, ads-1, rsr-2, epi-1, rps-15, mec-12, irg-2, T14B4.8, F38A1.8, hsp-90, mlc-5, hcp-6, vha-3, nex-3, acl-14, lron-9, vab-19, Y71G12B.13, dsb-3, pas-2,
F29C12.6, cdc-25.2, sre-56, mre-11, B0464.6, msp-31, gip-1, spcs-3, T26C5.4, T13F2.6, lrr-1, VM106R.1, ned-8, unc-32, gtf-2F2, dpm-3, unc-130, nog-1, C37H5.5, lin-12, drl-1, vha-8, cee-1, src-1, pmlr-1,
F54C8.1, szy-4, ula-1, sld-2, C36E8.4, szy-2, Y54G9A.7, algn-1, phb-1, fncm-1, flh-1, gln-2, C32D5.12, let-767, gex-5, msh-5, Y53G8AM.8, cepr-104.3, cks-1, sdha-2, lin-26, feh-1, rpn-8, F29B9.8, ddx-23,
zim-2, atg-18, asd-2, T24G10.2, pqn-96, F49E11.7, rpl-4, rnf-113, pign-1, tcer-1, mdf-2, C17E4.11, F32D8.5, M117.3, zim-1, ints-6, srh-28, fkb-6, C53H9.2, gss-1, let-711, R07E5.19, egl-8, ifd-1, tbb-2,
tufm-2, gras-1, pcyt-2.1, rab-18, pmk-2, lin-35, Y39E4B.10, klp-19, rpn-9, bet-1, ears-2, his-60, smc-3, dnc-4, mex-3, par-1, taf-2, Y66D12A.16, K09E4.1, dhsl-4, tbg-1, spcs-1, txt-17, gex-4, F52C6.3,
cep-1, pie-1, inx-14, nspb-2, nxt-1, ZC328.3, his-69, rog-1, ncx-1, C36B1.14, cox-7C, hsp-3, sups-1, Y52B11A.11, sqv-5, lgg-2, T04D3.5, F49C12.11, unc-11, mdh-2, ndub-8, sox-2, C33C12.4, klp-18, sdha-1,
mars-1, sqv-4, kin-19, grl-25, nduf-6, ceh-24, mctp-1, F26H11.8, egg-5, lin-40, Y57A10A.5, wsp-1, sas-6, C09G4.4, sys-1, wago-5, ragc-1, ZK856.11, tbx-8, F33D11.10, apc-1, rev-1, gldi-2, Y49E10.21, his-18,
ptr-6, C03D6.1, fcp-1, F10E9.11, T21B10.3, arf-6, did-2, flp-18, wdr-46, knl-2, nspb-5, T10B11.8, F42A6.6, let-502, K04C1.5, let-607, F23B12.7, unc-59, H14A12.3, npp-13, gldi-8, prp-17, srg-31, cogc-4, K09F6.6,
F37C12.14, F01F1.3, apr-1, F14D2.11, scpl-4, his-31, eelo-2, gtf-2H2C, dnj-12, his-38, atg-9, ekl-4, mrps-22, pabp-2, lars-1, his-54, fis-1, K04G2.4, tres-1, T23D8.3, rsa-2, nssp-21, his-9, ftn-1, dsb-1,
rnf-121, hrpu-1, hsp-4, F37C4.4, mis-12, icd-1, ufd-1, his-73, eif-2Bepsilon, atp-4, msp-45, R13A1.10, csnk-1, F12A10.6, ZK795.3, nud-1, gln-5, rpl-37.2, elpc-4, pha-4, bbs-4, ubc-13, rack-1, use-1, sgk-1,
spg-7, ZC477.2, his-74, his-22, rfl-1, F53F4.11, ZK507.1, ZK792.5, gei-14, cfim-2, letm-1, emb-8, grwd-1, gon-1, jun-1, srh-62, pgap-1, C49A9.9, egg-1, cap-1, icmt-1, msp-64, ndua-5, Y19D2B.1, act-2,
nol-14, ptr-24, rps-20, kin-3, elt-6, ins-22, spd-5, Y38E10A.24, ceh-32, E02H9.3, H06I04.3, C16C8.14, C48E7.6, flp-2, him-3, F30F8.9, rab-21, noah-1, prp-21, T28D6.6, mes-4, F29G6.1, kin-18, dad-1, kcc-1,
lag-1, cox-15, eif-2Bdelta, rme-1, frk-1, lam-2, rpl-39, Y73B3B.1, mrps-24, rmh-2, mrps-34, C16D2.1, gldi-10, T26G10.1, vha-12, rpn-3, tiar-1, rha-2, cct-1, his-24, rpa-1, tkt-1, sap-49, cdc-25.1, rpl-11.2,
Y48B6A.13, act-3, hpx-2, eak-6, stl-1, C16B8.4, drsh-1, moa-2, trd-1, pigv-1, F32D1.3, haf-4, zoo-1, cya-1, Y37H9A.5, fat-6, ptp-3, sup-37, T16G12.1, memb-2, dpy-14, T24D1.3, mex-5, snr-6, cls-3,
xpo-2, frh-1, fzo-1, unc-94, prps-1, Y53G8AR.6, swd-2.2, gyg-1, crn-3, F33E11.2, cbp-3, col-158, hcp-3, dbr-1, col-84, pri-2, ins-33, hmgs-1, ham-3, col-2, T01D1.4, tomm-22, zfp-1, msp-59, sun-1,
gld-3, B0280.9, sbp-1, sluh-7, pas-4, C25H3.3, R04B5.1, spv-1, baf-1, yars-1, fasn-1, eat-3, gla-3, ess-2, snr-7, let-858, mdt-10, fbf-1, epn-1, ttll-5, cdc-5L, sel-8, F23H11.4, pas-5, gsy-1,
cpf-1, F57C9.4, Y65B4BL.7, lig-1, mom-4, F25H2.4, hcp-2, mlt-11, Y57E12AL.6, Y49G5B.1, mtch-1, cpf-2, hgrs-1, W03A5.1, smn-1, magu-2, rft-1, fahd-1, nhr-60, cpz-1, cbp-2, F47G4.4, elmd-1, stt-3, vha-4,
C27D8.1, nlp-55, nhx-4, rmd-1, mrp-4, rpl-30, mak-1, acs-17, jmjd-4, copa-1, mrpl-38, cdt-2, pdcd-2, slc-25A37, pfd-2, vab-1, C55C3.3, C16A3.6, pold-2, duo-1, sna-1, elo-2, tin-44, mig-5, chs-1,
tgs-1, mrps-23, let-721, sig-7, snrp-3, clec-222, kdp-1, set-33, nxf-1, C35D10.7, evl-18, nmat-2, Y71F9AL.12, prx-14, C08B11.9, mesp-1, gpd-1, hmg-12, B0205.9, tin-9.1, his-37, let-504, tni-1, Y48D7A.1, F02E9.5,
rpl-10a, Y61A9LA.10, mdt-18, sft-4, C17E4.20, rplp-0, melo-1, rga-8, snfc-5, R07E5.17, C26D10.7, rplp-2.2, cyb-2.1, rpl-22, F22B3.8, cnt-2, dpy-23, his-33, ooc-5, tct-1, dcn-1, rsl-24D1, E03H4.8, taf-4, lelo-4,
dif-1, flp-24, ZK265.7, leo-1, mix-1, msp-49, set-1, rpb-12, npl-4.2, fem-3, let-268, his-58, ostb-1, try-1, ceh-13, elk-2, eppl-1, memi-2, F44D12.8, ilys-5, arl-8, nep-3, F02D10.6, coh-4, erfa-3,
fln-1, Y48G8AL.7, apn-1, W03C9.5, arv-1, rnr-2, lelo-2, F52C6.12, gtf-2H3, Y47G6A.18, dct-11, cept-2, EEED8.3, ZK678.3, gly-12, F55F10.3, txdc-9, atp-2, sep-1, emr-1, mcm-7, C36A4.4, ran-4, bcc-1, F35G12.12,
dtmk-1, mag-1, sacm-1L, mrpl-23, wip-1, cal-1, R09F10.3, ten-1, idha-1, dhfr-1, his-25, lpd-7, nhr-49, czw-1, ntl-4, plk-1, cbp-1, rars-2, gldi-3, dpy-27, his-53, metl-1, tbx-33, F39G3.5, lsm-3,
ref-1, mrpl-1, cir-1, attf-2, nssp-65, rplp-2.1, smz-2, Y41D4B.4, che-10, emb-4, chk-1, math-33, nuo-2, noah-2, ifa-1, lias-1, tmem-131, abce-1, egg-6, timm-23, tag-335, zer-1, mrps-18A, tag-267, nprt-1,
pyk-1, zyg-8, pole-2, rtfo-1, dnsn-1, hop-1, ceh-60, pph-4.1, dyci-1, srx-112, cdc-48.2, C14B9.2, rrp-1, his-12, W05G11.2, npp-11, glb-12, bec-1, pfn-1, Y92H12BL.1, gcsh-2, rhgf-3, syp-3, F56A8.3, dnj-21,
wah-1, rsp-6, cdc-48.1, rpl-19, marc-3, sec-3, rpl-36, dut-1, rps-9, ooc-3, F32D1.7, C52E4.7, lgc-46, ubh-4, F35A5.8, gtf-2H1, nrd-1, H31G24.1, klp-15, dcaf-13, rege-1, cyl-1, elb-1, his-51, eif-1.A,
hmg-3, let-60, Y39A1A.22, rsa-1, ric-8, mrps-9, tat-5, his-8, arp-1, K01A6.4, tni-4, dlg-1, mom-5, C08F8.2, rps-16, tor-1, F59E12.3, grd-5, nduv-2, tbb-4, glrx-5, lin-1, rpc-2, exp-1, T05G5.4,
snrp-200, unc-45, sdz-30, sri-17, smc-6, mmaa-1, F52C6.4, nduf-7, pab-2, npp-1, rsp-4, mei-1, pole-1, him-10, mjl-1, tbp-1, rsp-8, F54D5.5, tass-1, T01H3.2, ints-8, dsh-1, npr-30, rnp-4, dph-3,
rpn-7, prx-12, pcp-5, npp-15, ran-1, gsk-3, his-72, rab-1, gei-4, K07F5.12, uaf-1, Y54G11A.7, end-1, his-14, atn-1, atp-3, pop-1, cif-1, R05D11.9, Y38E10A.33, F22G12.4, exos-1, sap-140, F56A11.6, lgc-48,
vha-5, ndk-1, C17E7.4, tom-1, C50F4.4, mrpl-50, pph-7, prkl-1, bub-1, mig-22, rad-51, T19B4.5, Y51A2A.4, pat-2, pcf-11, lin-53, F14H3.6, F45G2.8, F10E9.5, cyp-31A2, mrpl-4, F14F9.4, F59A2.5, pigb-1, eif-4A3,
lpin-1, Y62E10A.19, ags-3, cytb-5.2, Y111B2A.1, anc-1, rml-5, srd-27, maph-1.3, tofu-2, rps-21, unc-84, ndub-6, Y48E1B.3, K08D12.3, F25G6.9, gsox-1, aex-5, lin-45, mcm-4, nath-10, Y77E11A.7, ifb-2, sptl-1, zyg-9,
aptf-4, rab-11.2, mua-6, utx-1, B0250.7, uri-1, gpi-1, K06H7.1, K10F12.6, str-102, eif-2beta, sec-62, pyr-1, npp-21, sur-6, akir-1, ZK973.11, ptc-2, hxk-1, unc-41, ubc-9, dhps-1, ceh-81, vps-28, sars-1,
fcd-2, Y59E9AR.7, lig-4, Y57G11C.1147, aipr-1, nlp-48, mboa-6, hecd-1, deb-1, rft-2, cdc-42, fnci-1, pno-1, T28D6.5, clk-2, hnd-1, trpp-3, ahcy-1, mccc-2, spk-1, ndx-6, T05H4.15, egg-4, F07C6.4, nex-2
